# dsg3

Organism: Homo sapiens
Source: Harmonizome dataset GeneRIF Biological Term Annotations
Set type: biological term
Association: gene-biological term associations from literature-supported statements describing functions of genes
Measurement: association by literature curation

desmoglein 3. Desmosomes are cell-cell junctions between epithelial, myocardial, and certain other cell types. Desmoglein 3 is a calcium-binding transmembrane glycoprotein component of desmosomes in vertebrate epithelial cells. Currently, three desmoglein subfamily members have been identified and all are members of the cadherin cell adhesion molecule superfamily. These desmoglein gene family members are located in a cluster on chromosome 18. This protein has been identified as the autoantigen of the autoimmune skin blistering disease pemphigus vulgaris. [provided by RefSeq, Jul 2008] (NCBI Entrez Gene Database, 1830)

Genes (14):
RAC1 PKP3 DSG1 SRC RORA JUP PERP DSG3 DSC3 CDC42 DSG2 MAPK14 DSG4 CDH1
